# dinoprostone

Organism: Mus musculus
Source: DrugCentral

Targets (8):
- Ptgdr2 (prostaglandin D2 receptor 2): agonist; pKi 5.5; gpcr
- Ptger1 (prostaglandin E receptor 1 (subtype EP1)): pKi 8.22; gpcr
- Ptger2 (prostaglandin E receptor 2 (subtype EP2)): pKi 7.66; gpcr
- Ptger3 (prostaglandin E receptor 3 (subtype EP3)): pKi 8.3; gpcr
- Ptger4 (prostaglandin E receptor 4 (subtype EP4)): pKi 8.51; gpcr
- Ptgfr (prostaglandin F receptor): agonist; pKi 7; gpcr
- Slc22a20 (solute carrier family 22 (organic anion transporter), member 20): pKi 4.74; transporter
- Slc22a6 (solute carrier family 22 (organic anion transporter), member 6): pKi 5.47; transporter
